Gene list: cellular water homeostasis (GO:0009992)
Species: Drosophila melanogaster
Database: FlyEnrichr library GO Biological Process GeneRIF Predicted zscore
Set type: genes predicted for the term from their co-expression with genes already linked to it

Genes (58):
Rop SREBP zfh1 ImpL2 Strip YME1L mtsh pnr RhoGAP18B vig ex yuri Vrp1 msl-2 pnt Hipk Gp93 Ack garz Act42A kto AGO2 Xbp1 scf robo1
Tbce Rip11 alpha-Spec loco AstA Lasp Swip-1 Dark cindr yata blanks tara raw fru spi CG3251 cnn Vps13 Gale ush Xrp1 Prx4 PAPLA1 ena cora
Apc Trap1 pigs Stam scaf Opa1 C3G Patronin
